Natalus jamaicensis: curated Gene Ontology annotations
Source: UniProt-GOA
Evidence codes: ISS sequence or structural similarity

mitochondrial inner membrane (cellular component, GO:0005743)
- MT-CYB (Cytochrome b): located in, ISS
